Organism: Homo sapiens
Source: Rat Genome Database disease ontology annotations
Evidence codes: IAGP association of genotype and phenotype

Genes annotated directly (1):
- RSPH1 (radial spoke head component 1): IAGP from OMIM; IAGP from ClinVar PMID:17576681; IAGP from ClinVar PMID:23993197; 3 more

Disease: primary ciliary dyskinesia 24
A primary ciliary dyskinesia that is characterized by autosomal recessive inheritance with sinopulmonary infection and subfertility and has material basis in homozygous or compound heterozygous mutation in the RSPH1 gene on chromosome 21q22.
Identifier: DOID:0110628
Synonyms: CILD24; CILIARY DYSKINESIA, PRIMARY, 24, WITHOUT SITUS INVERSUS; RSPH1-RELATED CONDITION
Parent terms: is a primary ciliary dyskinesia
